Organism: Arabidopsis thaliana
Source: Gene Ontology annotations
Aspect: biological process
Evidence codes: IMP mutant phenotype

Genes annotated directly (2):
- BRI1 (Leucine-rich receptor-like protein kinase family protein): acts upstream of or within, IMP PMID:20231470
- CPD (Cytochrome P450 superfamily protein): acts upstream of or within, IMP PMID:20231470

Further genes annotated to more specific terms (1):
EMS1

GO term: anther wall tapetum cell differentiation
The process in which a relatively unspecialized cell acquires specialized features of an anther cell wall tapetum cell. The tapetum is a layer of cells that provides a source of nutrition for the pollen grains as they mature.
Identifier: GO:0048657
Parent terms: is a developmental process involved in reproduction; is a cell differentiation; part of anther wall tapetum formation
Child terms with annotated genes: anther wall tapetum cell fate specification (1)
